Organism: Saccharomyces cerevisiae S288C
Source: Saccharomyces Genome Database phenotype annotations

Genes whose perturbation gives this phenotype (1):
- INN1 (Inn1p): null, classical genetics, primary septum is absent, and necks fill with secondary septa PMID:19528296

Phenotype: septum formation: absent
Formation of a septum between dividing cells.
